Compound: PD225944
Species: Homo sapiens
Database: Probes & Drugs

Targets (4):
- ALOX15 (arachidonate 15-lipoxygenase): biochemical pActivity 4.9
- AMPC: biochemical pActivity 5.1
- HSD17B10 (hydroxysteroid 17-beta dehydrogenase 10): biochemical pActivity 5.15
- NPSR1 (neuropeptide S receptor 1): biochemical pActivity 5.0
